Activation of host autophagy by virus
Homo sapiens, Human Protein Atlas

Genes (1):
- EIF2AK4 (eukaryotic translation initiation factor 2 alpha kinase 4)
